PLAC4 (Homo sapiens): relations recorded in curated interaction databases

PLAC4 interacts with HNRNPH1 (BioGRID) [PMID 26760575].